Gene list: PMC3218904__F1
Species: Homo sapiens
Database: Harmonizome dataset PFOCR Pathway Figure Associations 2023
Description: Network pathway analysis of up-regulated genes in the gene category immune response (Pathway Figure Optical Character Recognition, )
Study: PMC3218904
Link: https://pfocr.wikipathways.org/figures/PMC3218904__F1.html
Set type: pathway

Genes (26):
ANXA11, APH1A, ATN1, CBFA2T3, CES2, CLEC4E, CXCR4, DGKD, DNAJC14, ENTPD1, ETNK2, GSTCD, HERC3, HLA-E, HLA-F, HNF4A, KCNC3, LGALS3, LILRA2, MDFI, PARP4, PTPN6, SBNO2, SLC16A6, TAPBP,
XPNPEP2
